# glycolipid translocation

Organism: Rattus norvegicus
Source: Gene Ontology annotations
Aspect: biological process
Evidence codes: IBA biological aspect of ancestor; IEA electronic annotation; ISO sequence orthology

The translocation, or flipping, of glycolipid molecules from one monolayer of a membrane bilayer to the opposite monolayer.

Genes annotated directly (1):
- Rft1 (RFT1 glycolipid translocator homolog): involved in, IBA; IEA; ISO

Identifier: GO:0034203
Parent terms: is a lipid translocation; is a glycolipid transport
